Life stage: 481 min post first-cleavage Ce
Species: Caenorhabditis elegans
Database: WormBase development annotations
Description: The time period encompassing the 481st minute post first cleavage at 20 Centigrade with respect to Sulston's lineage tree.
Identifier: WBls:0000592
Parent terms: is a occurrent; is a C. elegans life stage occurring during 2-fold embryo; part of 2-fold embryo Ce

Genes expressed at this stage: WBPaper00040986 (56):
- alr-1 (Homeobox ARX homolog alr-1)
- ama-1 (DNA-directed RNA polymerase II subunit RPB1)
- attf-4 (AT hook-containing protein attf-4)
- C25D7.10 (TPT domain-containing protein)
- C50F7.5 (Basic proline-rich protein)
- cdc-5L (Cell division cycle 5-like protein)
- ceh-16 (Homeobox protein engrailed-like ceh-16)
- ceh-21 (Homeobox protein ceh-21)
- ceh-41 (Homeobox domain-containing protein)
- ceh-43 (Homeobox domain-containing protein;Homeobox protein ceh-43)
- ceh-6 (Homeobox protein ceh-6)
- cep-1 (Transcription factor cep-1)
- cnd-1 (Neurogenic differentiation factor 1)
- dhhc-10 (Palmitoyltransferase)
- die-1 (C2H2-type domain-containing protein)
- dsl-1 (Delta-like protein dsl-1)
- egl-27 (Egg-laying defective protein 27;GATA-type domain-containing protein)
- egl-5 (Homeobox protein egl-5)
- elt-1 (GATA-type domain-containing protein;Transcription factor elt-1)
- elt-6 (Transcription factor elt-6)
- eor-1 (C2H2-type domain-containing protein;Zinc finger protein)
- F21D5.9 (C2H2-type domain-containing protein)
- fkh-4 (Forkhead box protein fkh-4)
- gadr-1 (pseudo)
- ges-1 (Gut esterase 1)
- glp-1 (glp-1/Notch intracellular domain)
- lin-26 (Transcription factor lin-26)
- lin-39 (Homeobox protein lin-39)
- lsy-27 (Zinc finger protein lsy-27)
- mab-5 (Homeobox protein mab-5)
- madf-10 (MADF domain-containing protein)
- mnm-2 (Zinc finger protein mnm-2)
- moe-3 (CCCH-type zinc finger protein moe-3)
- myrf-2 (Myelin regulatory factor homolog 2, N-terminal)
- nfyb-1 (Nuclear transcription factor Y subunit nfyb-1)
- nhr-171 (Nuclear receptor domain-containing protein)
- nhr-23 (Nuclear hormone receptor family member nhr-23)
- nhr-25 (Nuclear hormone receptor family member nhr-25)
- nhr-49 (NR LBD domain-containing protein;Nuclear hormone receptor family member nhr-49)
- nhr-68 (NR LBD domain-containing protein;Nuclear hormone receptor family member nhr-68)
- nhr-69 (Nuclear hormone receptor family member nhr-69)
- pal-1 (Homeobox protein pal-1)
- pgp-3 (Multidrug resistance protein pgp-3)
- pha-4 (Defective pharyngeal development protein 4)
- R144.3 (C2H2-type domain-containing protein)
- rad-54.L2 (Helicase ARIP4;Helicase ATP-binding domain-containing protein)
- rbm-26 (C3H1-type domain-containing protein;RRM domain-containing protein)
- saeg-2 (Suppressor of activated egl-4 protein 2)
- sdz-28 (BTB domain-containing protein)
- sup-37 (C2H2-type domain-containing protein)
- swsn-7 (ARID domain-containing protein;SWI/SNF chromatin remodeling complex subunit swsn-7)
- tbx-8 (T-box transcription factor tbx-8)
- tps-2 (Alpha,alpha-trehalose-phosphate synthase;Trehalose-6-phosphate phosphatase C-terminal domain-containing protein)
- ttx-3 (LIM/homeobox protein ttx-3)
- unc-130 (Forkhead box protein unc-130)
- zip-8 (bZIP transcription factor 8)
